Set: cellular response to UV-A
Species: Homo sapiens
Database: Harmonizome dataset GO Biological Process Annotations 2025
Description: Any process that results in a change in state or activity of a cell (in terms of movement, secretion, enzyme production, gene expression, etc.) as a result of a UV-A radiation stimulus. UV-A radiation (UV-A light) spans the wavelengths 400 to 500 nm. (Gene Ontology, GO_0071492)
Link: http://amigo.geneontology.org/amigo/term/GO:0071492
Set type: biological process
Association: gene-biological process associations from curated gene annotations
Measurement: association by literature curation

Genes (11):
MMP9, OPN3, OPN1SW, MMP2, MMP3, TIMP1, PPID, MMP1, CERS1, OPN5, MMP12
